Organism: Macaca mulatta
Source: Gene Ontology annotations
Aspect: biological process
Evidence codes: IEA electronic annotation

Genes annotated directly (1):
- FUT8 (fucosyltransferase 8): involved in, IEA

Further genes annotated to more specific terms (5):
- FUOM (fucose mutarotase)
- FCSK (fucose kinase)
- GFUS
- GMDS (GDP-mannose 4,6-dehydratase)
- SLC35C1 (solute carrier family 35 member C1)

GO term: GDP-L-fucose metabolic process
The chemical reactions and pathways involving GDP-L-fucose, a substance composed of L-fucose in glycosidic linkage with guanosine diphosphate.
Identifier: GO:0046368
Synonyms: GDP-L-fucose metabolism
Parent terms: is a nucleotide-sugar metabolic process
Child terms with annotated genes: GDP-L-fucose biosynthetic process (5)
